delayed eruption of primary teeth
Homo sapiens, Harmonizome dataset HPO Gene-Disease Associations

Delayed tooth eruption affecting the primary dentition. (Human Phenotype Ontology, HP_0000680)

Link: http://compbio.charite.de/hpoweb/showterm?id=HP:0000680
Set type: phenotype
Association: gene-phenotype associations by mapping disease genes to disease phenotypes
Measurement: association by data aggregation

Genes (7):
RUNX2, FGFR3, FGF10, FGFR2, CTSK, ERCC8, ERCC6
